Phenotype: endocytosis
Species: Danio rerio
Database: ZFIN single-gene phenotypes, by affected structure or process
Description: A cellular process in which cells take up external materials or membrane constituents by the invagination of a part of the plasma membrane to form a new membrane-bounded vesicle.
Identifier: GO:0006897
Synonyms: endocytic import into cell; vesicle endocytosis
Parent terms: is a import into cell
Child terms with annotated genes: receptor-mediated endocytosis (1); pinocytosis (3); phagocytosis (6)
Aspect: biological process

Genes whose perturbation gives this phenotype (3):
- hhip (hedgehog interacting protein): (arrested) AB + MO2-hhip + MO3-hhip ZDB-PUB-060616-49
- prnpb (prion protein b): (increased occurrence) WT + MO1-prnpb + MO2-prnpb ZDB-PUB-160211-12
- rab5ab (RAB5A, member RAS oncogene family, b): (decreased process quality) WT + MO1-rab5ab ZDB-PUB-141206-3

Further genes annotated to more specific terms (10):
- atp6v0a1a (ATPase H+ transporting V0 subunit a1a)
- jmjd6 (jumonji domain containing 6, arginine demethylase and lysine hydroxylase)
- lrp2a (low density lipoprotein receptor-related protein 2a)
- ocrl (OCRL inositol polyphosphate-5-phosphatase)
- pheta1 (PH domain containing endocytic trafficking adaptor 1)
- pheta2 (PH domain containing endocytic trafficking adaptor 2)
- spi1b (Spi-1 proto-oncogene b)
- vps39 (VPS39 subunit of HOPS complex)
- ywhaba (tyrosine 3-monooxygenase/tryptophan 5-monooxygenase activation protein, beta polypeptide a)
- yy1a (YY1 transcription factor a)
